microRNA set: alpha-beta T cell activation
Species: Mus musculus
Database: miEAA, miRPathDB GO Biological process mature

microRNAs (6):
- mmu-miR-509-5p
- mmu-miR-378a-3p
- mmu-miR-148b-3p
- mmu-miR-1960
- mmu-miR-152-3p
- mmu-miR-148a-3p
